PDE3A
Homo sapiens, Harmonizome dataset Pathway Commons Protein-Protein Interactions

phosphodiesterase 3A, cGMP-inhibited. This gene encodes a member of the cGMP-inhibited cyclic nucleotide phosphodiesterase (cGI-PDE) family. cGI-PDE enzymes hydrolyze both cAMP and cGMP, and play critical roles in many cellular processes by regulating the amplitude and duration of intracellular cyclic nucleotide signals. The encoded protein mediates platelet aggregation and also plays important roles in cardiovascular function by regulating vascular smooth muscle contraction and relaxation. Inhibitors of the encoded protein may be effective in treating congestive heart failure. Alternatively spliced transcript variants encoding multiple isoforms have been observed for this gene. [provided by RefSeq, Sep 2011] (NCBI Entrez Gene Database, 5139)

Link: http://www.ncbi.nlm.nih.gov/gene/5139
Set type: interacting protein
Association: protein-protein associations from low-throughput or high-throughput protein-protein interaction data
Measurement: association by data aggregation

Genes (20):
YWHAQ, ARFGEF1, CSDE1, UBE4B, MMS19, GMPPB, MSH2, ARFGEF2, PRKACA, RANBP6, ATP6V1B2, JUP, GANAB, TRMT1, DPYSL2, PRKCA, YWHAZ, PRKAR1A, PPAT, UBC
